# HNF4G_HepG2_hg19_2

Organism: Homo sapiens
Source: Harmonizome dataset ENCODE Transcription Factor Binding Site Profiles
Set type: transcription factor binding site profile
Association: gene-transcription factor binding site profile associations by binding of transcription factor near transcription start site of gene in cell line
Measurement: transcription factor DNA-binding by ChIP-seq

Genes (905):
A1BG A1BG-AS1 A2M AAA1 ABAT ABCA5 ABCB6 ABCC3 ABCC6P2 ABLIM1 ACAD11 ACADM ACAP1 ACAT2 ACIN1 ACOT13 ACOT8 ACOX2 ACP4 ACSL5 ACTMAP ACTN4 ACY1 ACY3 ADD3
ADGRA1 ADM AFF1 AFMID AGMAT AGPAT1 AGPAT3 AGT AGXT2 AHCY AHSG AIG1 AK3 AKAP1 AKAP19 AKR1C3 AKT2 ALDH1L1 ALDH6A1 ALG11 ALKBH7 AMN ANKRD40CL ANKS4B ANXA9
AP1AR AP4S1 APOA1 APOA2 APOA4 APOB APOC1P1 APOC2 APOC3 APOE APOL1 APOL6 AQP11 ARFGEF2 ARG1 ARHGEF1 ARHGEF10L ARHGEF16 ARID1A ARL5B ARMC5 ARSB ARSF ASAH2 ASB7
ASGR1 ASGR2 ATP5MGL ATP7B ATXN1 ATXN2 ATXN7L1 AURKA AVL9 B3GNT2 B4GALT4 BAHD1 BBS1 BCL2L1 BCL3 BDH1 BHLHA15 BIRC2 BLOC1S5 BLOC1S5-TXNDC5 BLTP3B BORCS7 BORCS7-ASMT BPHL BRCA1
BRIP1 C11orf24 C11orf52 C11orf91 C14orf119 C18orf63 C19orf12 C1GALT1 C1orf115 C1orf174 C3 C4BPB C5orf15 C8A CA5A CALML4 CAMK1 CAMK2N1 CAMKK2 CAMSAP3 CATIP CBY3 CCDC107 CCDC142 CCDC148
CCDC42 CCDC43 CCDC50 CCDC68 CCL16 CCL20 CCL27 CCNL2 CD14 CDC27 CDC34 CDIP1 CDK10 CDK11A CDK11B CDKN2AIP CEBPB CEP68 CERS4 CES1 CFAP97 CHD9 CHDH CHRAC1 CHRNA4
CHST13 CLASP1 CLCN2 CLDN19 CLDN23 CLYBL CMC1 CMTM8 CNKSR3 COBL COMTD1 COQ5 CPPED1 CRADD CRAT CREB1 CREB3L3 CRK CRLS1 CRPPA CSNK1A1 CSRNP1 CST5 CSTF1 CTSA
CTSO CUEDC2 CX3CL1 CXCL17 CYB5A CYCS CYP17A1 CYP27A1 CYP4F2 CYP4F3 CYP7A1 CYP8B1 CYREN DAO DCAF11 DCAF17 DDB1 DDI2 DEAF1 DECR2 DENND1C DENND5B DEPP1 DGAT1 DHCR24
DHFR DHRS3 DLX2 DNAJB3P DNAJC15 DNAJC22 DNMBP-AS1 DOC2GP DQX1 DVL3 EBP ECE1 ECHDC2 EDEM1 EEF1B2 EEFSEC EFNA1 EGLN1 EHHADH EIF5 EIF6 EMX1 ENC1 ENTPD2 ENTPD8
ENY2 EPHX2 EPO EPS8L2 EPS8L3 ERBB2 ERF ERRFI1 ETFA ETFB ETHE1 ETNPPL ETV4 ETV5 EXOSC9 EZH1 F10 F11 F12 F2 F5 F7 FAABTP FABP1 FAF2
FAHD1 FAHD2A FAM169A FAM3C FASTKD1 FBLN1 FCHO2 FEM1C FES FGA FGF19 FGFR4 FGL1 FKBP10 FLJ21408 FLJ36777 FLJ42351 FNIP1 FOXN4 FOXQ1 FOXRED2 FTCD FTL FUOM FUT5
FYB2 FZD5 G6PC1 GAB1 GALE GALK1 GALT GAMT GATA4 GCHFR GDF10 GDF15 GDF7 GDI2 GFAP GFER GFI1B GFM1 GGNBP2 GIPC2 GLT8D1 GLTPD2 GLUD1 GMNN GNAO1-AS1
GNG4 GOLGA8B GPHA2 GPR107 GPR108 GPR160 GPR35 GPT GPX7 GRTP1 GSDMD GSTK1 GXYLT1 H1-0 H3-4 H4C3 HAAO HADHA HADHB HAGH HDAC7 HEPACAM HGD HINT1 HIPK2
HJV HMGCS1 HNF1A HNF1B HNMT HOXD11 HPN HPR HSD17B4 HSPD1 HSPE1 HSPE1-MOB4 HYAL2 ID1 IDH1 IDNK IFNGR1 IFT140 IGF2BP2 IGSF1 IGSF23 IHH IL13RA1 IL17RB IL17RE
IL22RA1 IL2RB IL32 IL7 INAVA INCA1 INF2 INHBE IQGAP2 IRF2 IRF5 ISOC1 ISOC2 IST1 ITGB1BP2 ITIH1 JUNB JUND KATNAL1 KDELR2 KIAA2013 KIF13B KIF16B KIF1C KIF21A
KLC4 KMT5A KNL1 KPNA3 KRTAP10-6 KRTAP5-7 KYAT1 KYNU LAD1 LAMA5 LAMB2 LAPTM4A LASP1 LBX2 LCAT LEAP2 LIME1 LIN52 LIN54 LINC00112 LINC00239 LINC00242 LINC00313 LINC00479 LINC00574
LINS1 LOC100129518 LOC100131496 LOC100190940 LOC100286922 LOC100288846 LOC100289230 LOC100505478 LOC100506023 LOC100506746 LOC148413 LOC148709 LOC286059 LOXHD1 LRIG3 LRP1 LRP2 LRRC1 LRRC40 LRRC75B LRRC8A LSM5 LTBP3 LURAP1L LY75
LY75-CD302 MAB21L4 MACF1 MAF MAF1 MAGI1 MAGI2 MAGI2-AS3 MAMSTR MAN1A1 MAN2C1 MAOB MASP1 MASP2 MAT1A MCRIP1 METTL8 MEX3A MGAT1 MGST2 MIA2 MIEF1 MIGA2 MIR101-2 MIR1180
MIR1250 MIR146B MIR1915 MIR1915HG MIR22 MIR22HG MIR26B MIR30C1 MIR3131 MIR3142 MIR3148 MIR3176 MIR3188 MIR3189 MIR3193 MIR3616 MIR3648-1 MIR3687-1 MIR4437 MIR4530 MIR4664 MIR4734 MIR4792 MIR554 MIR600
MIR629 MIR632 MIR641 MIR7-3 MIR7-3HG MIXL1 MLF2 MLLT6 MLX MLXIPL MMADHC MMP15 MOGAT3 MPND MRPL2 MRPL20 MRPL23-AS1 MRPS24 MSH3 MSMO1 MST1 MST1P2 MTARC1 MTUS1 MYADM
MYH7 MYL12B MYO5B MYORG MYRF-AS1 N4BP2L1 NAB1 NAP1L4 NBR2 NCOA2 NCOA4 NCR3LG1 NDUFA6 NDUFS1 NDUFS5 NEAT1 NEK2 NEU4 NEURL2 NFATC3 NFE2 NFE2L2 NGEF NID1 NINJ1
NIPSNAP1 NKD1 NLRP14 NPM2 NPTN NPTXR NQO2 NR0B2 NR1H4 NR1I3 NR2F6 NSL1 NSMCE1 NTMT1 NUDCD1 NUP210 NYNRIN OCIAD2 ODAD3 OGA OGFR ONECUT3 OPA3 ORC2 ORM2
OTULIN OVOL1 P2RY11 P3H4 PABPN1 PAFAH2 PAK4 PALM3 PANK1 PAOX PCGF2 PCGF5 PCK1 PCYT2 PDGFB PDLIM2 PDPK1 PDXP PDZK1 PEPD PEX10 PEX11G PEX13 PGAP3 PGLYRP2
PGPEP1 PHACTR4 PHAF1 PHETA1 PHF12 PHF14 PHF8 PHRF1 PHYHD1 PIK3R2 PINK1 PIPOX PKIG PKLR PKP2 PKP4 PLA2G12B PLEKHG2 PLEKHG6 PLGLA PLIN1 PLXNB1 PNPLA3 PNPO POFUT3
POLD4 POLR1H POLR2H POLR3A POLRMT PPIL2 PPP1R27 PPTC7 PRAP1 PRDX6 PRKCD PRKCSH PRM1 PRODH2 PROZ PRR13 PRR35 PRSS3 PRXL2A PSME3IP1 PTGDR2 PTGR1 PTK2B PTPA PTPN23
PTTG2 PUS10 PWP1 PXMP2 PYCARD PYGL QNG1 QPRT RAB17 RAB32 RAB42 RAB43 RABGGTB RAD18 RAD50 RAD54L RALGPS1 RANBP1 RAP1GAP RASSF10 RASSF5 RBMS1 RBP5 REP15 RFX7
RILPL2 RIN2 RIN3 RIPK4 RMRP RNF123 RNF135 RNF217-AS1 RNF5P1 RPP25 RPP40 RPS26 RRP7A RSPRY1 RTBDN RUNX1-IT1 RUSC2 SACK1H SAMHD1 SARDH SARM1 SAT2 SCAF11 SCAF4 SCNN1D
SCO2 SCP2 SDCBP2 SEC16B SEC23A SECTM1 SEH1L SELENOP SEMA4G SEPHS2 SEPTIN10 SEPTIN9 SERPINA1 SERPINB1 SERPINC1 SERPIND1 SERPINF1 SERPINF2 SERTAD2 SF3B2 SH3PXD2A SHARPIN SHFL SHLD2 SKI
SLC10A5 SLC17A1 SLC17A2 SLC20A1 SLC20A2 SLC22A10 SLC22A3 SLC22A7 SLC22A9 SLC25A1 SLC25A20 SLC25A33 SLC25A34 SLC27A5 SLC28A1 SLC29A3 SLC2A4RG SLC30A1 SLC34A3 SLC35D1 SLC39A14 SLC39A5 SLC45A4 SLC46A1 SLC47A1
SLC51A SLC5A9 SLC7A5 SLC7A5P1 SLC7A5P2 SLC9B2 SMARCA1 SMYD5 SNAPC2 SNHG5 SNORA31 SNORA70 SNORD17 SNORD45A SNORD45C SNORD50A SNORD50B SNORD56B SNRPA SOAT2 SOCS5 SOD1 SOD2 SORL1 SOWAHC
SOX13 SP5 SPATA18 SPATA2 SPATS2L SPCS1 SPECC1L SPPL2A SRPK1 SRSF11 SSC4D STARD7 STAT5B STC2 STK24 STKLD1 STX16 STX16-NPEPL1 SUCLA2 SUGT1P3 SUN2 SURF4 SYN3 SYNCRIP TACO1
TACR2 TADA1 TAF4 TAOK3 TATDN3 TBX4 TBXAS1 TCAF1 TCIRG1 TDP2 TEAD3 TF TFDP1 TFDP2 TFR2 TIGD2 TIMCC TINAGL1 TIPE1 TK1 TKFC TLE1 TMBIM1 TMEM135 TMEM139
TMEM150A TMEM167B TMEM177 TMEM202 TMEM250 TMEM256 TMEM256-PLSCR3 TMEM51 TMEM51-AS1 TMEM80 TMT1B TNFRSF10B TNP2 TNS3 TOMM40L TOP2A TPCN1 TPRN TRAF4 TRAPPC10 TREML1 TRIM15 TRIM35 TRIM47 TRIM71
TRIM8 TRIP10 TRMT2A TRNP1 TSKU TSLIG3B TSPYL4 TSTD1 TTC31 TTI2 TTR TUBB4B TWF2 TXLNA TXNDC11 TYMP UBA6 UBC UBE2R2 UBR4 UCK1 UCKL1 UFL1 UGDH UHRF1
UMPS UPK3A URGCP-MRPS24 UROC1 USP18 USP38 UTP14C UTS2B VAMP5 VANGL1 VASN VEGFA VIL1 VKORC1 VMO1 VOPP1 VPS54 VTN WDR45 WDR81 WNK4 XYLB YIF1A ZBED4 ZBTB7B
ZC3H12D ZFAND2B ZFP36L2 ZFP37 ZNF101 ZNF184 ZNF207 ZNF214 ZNF219 ZNF223 ZNF230 ZNF362 ZNF443 ZNF512B ZNF516 ZNF548 ZNF567 ZNF57 ZNF600 ZNF629 ZNF638 ZNF687 ZNF696 ZNF710 ZNF747
ZNF764 ZNF827 ZNF839 ZSWIM3 ZSWIM8
